Organism: Homo sapiens
Source: ChEA3 tissue library, osteoblast
Content: genes co-expressed with the factor in samples of this tissue

Co-expressed genes (300):
PSPN SHE SLC22A20P RNASE10 C15orf40 KRT8P10 P2RX5-TAX1BP3 RP11-302F12.2 TINCR LRRTM4 CSF3R ZC3H12D C4orf36 IL40 TMEM266 SYTL1 MS4A4E CTC-539A10.7 RP11-192H23.4 AMDHD1 CDK11B VASH1 PGPEP1 RP11-804M7.1 ATP1A4
DOCK8 AC110926.4 CKBP1 STAP2 SKIDA1 ADAD1 RP11-498E11.2 LOXHD1 APOBEC3A HERC2P8 CCDC27 AHCYP5 TBPL2 CYP2B6 OR51C1 FCAR OR56A7P OR6C74 RP11-285M22.2 RP11-583F24.5 CYP8B1 CYSLTR1 RIMS2 PPP1R26P4 STUM
HMHB1 DDX39AP1 MAGIX ZAN HNRNPA1P40 CTD-3088G3.8 AC092568.1 FAM32BP HAMP SULT1C4 KIF6 SLCO1A2 LA16C-60G3.7 SH2D3A FBXW4 CD33 ASTN2 PCDH11Y RP11-10O17.1 REXO1L1P BSNDP4 IGLV4-3 GNRHR2 OR2T3 SLC4A1APP2
TAS1R2 SCN2B CTB-52I2.3 ADIPOQ SNTG1 HERC2P5 ACKR2 VCX3A HM190170.1 CEACAM18 GH1 AC068042.1 FAM166AP5 IFNWP15 IGHV3-73 KLF3P2 KRTAP10-10 NANOGP2 NDUFB9P3 OR10H1 OR4L1 OR8A2P RP11-453O22.1 RP11-521P1.1 RP4-614C10.5
ZFYVE9P1 CYP4B1 OR2AT1P SLC36A2 PCED1CP OR2Y1 RP11-536C10.14 LRRK1 FGD2 RP4-569D19.5 CIMIP1 KRT127P BLK HRG KCNJ5 SPP2 YWHAQP5 KIF1C AC079325.5 AP006294.2 C10orf120 CTD-3187F8.12 CYB5AP4 GLT6D1 KRTAP19-4
NMNAT1P2 NMS OPN1MW3 OR4K6P OR56A3 OR7A10 PRSS38 RARRES2P3 RP11-112L18.1 RP11-447E20.1 RP11-53M11.5 RP11-548K12.9 SLC2AXP1 SPINT3 TRIM40 AC073065.3 CRX RP11-153M7.3 SGSM1 LACTBL1 WDFY4 NOTCH4 CT476828.21 CT476828.5 SLC4A5
ATAD3C SALL1P1 RP5-1000K24.2 CES3 TPSB2 ANP32B ZSWIM9 AP005901.1 NANOG TLR12P C2CD3 MAB21L3 RP11-331G2.6 SRMP1 RP11-8P13.1 CFAP54 FCRL2 FFAR3 RP11-483E23.2 NFAM1 CA5A INGX ZNF556 TMEM105 KRTAP19-2
RP11-185O21.1 RP11-96J19.4 RP11-983G14.5 SSX8P RP11-492D6.3 ELOCP33 KSR2 TRAK2 RASEF CCR4 ZC3H11D ROCK1P1 MUC16 LY6L SLC27A5 PIGR MUC4 MGC2752 RP11-809N15.3 KLK10 PRSS40A PRND CDH7 MUC12 DLGAP3
PRR23B SNX8 ATP4A HP CRIPTO IL9RP2 KRTAP10-1 OR51G1 AC156455.2 GFI1B ADRA1A DNAH9 CACNA1D NIFKP8 SLA2 PTK6 PRR20C OR10H2 PRR20A PRR20B PRR20D PRR20E SALL4P2 HOXB1 CYP3A5
DEFB132 CDC42BPG MTND4P30 KLHL6 KIR2DL4 RP11-22N12.2 FUT6 PGA3 OR7E41P OR8B2 RP11-560A7.1 RP11-822E23.5 TMPRSS3 KIAA1328 DYDC1 ADIG AC009299.4 SLC44A3-AS1 MUC22 ONECUT1 ITGAL CTD-2521M24.4 LAIR1 SAG AL691477.1
FRMD8P1 GOLGA6L2 GUSBP3 FAM221A PLEKHA4 CD300LG RP11-308D16.2 CNN2P3 KRTAP12-1 LILRA2 GPX5 RP11-223J15.2 VWA5B1 RP4-701O16.5 AL353898.1 KRT18P67 OR2Z1 GYG2P1 GLIPR1L2 CDK5P1 CH17-53B9.4 CFAP92 UNC93A VAV1 PRPS1L1
RP1L1 SSTR2 GDA CUX2 SVOP SLC24A4 DPY19L2P2 ZNRF4 CLVS1 PDE1B EPHA10 CD3D CFAP74 MC2R AC009474.1 BEND2 CTB-88F18.2 USP17L11 COL9A1 OPN1LW DUX4L19 OR7E25P VN2R3P MUC3A PABIR3

Transcription factor: ZSCAN22 (zinc finger and SCAN domain containing 22)
